Organism: Mus musculus
Source: MSigDB 2026.2.Mm, GO molecular function

Members (5):
- Pou2f2 (POU domain, class 2, transcription factor 2)
- Slc22a1 (solute carrier family 22 (organic cation transporter), member 1)
- Slc22a16 (solute carrier family 22 (organic cation transporter), member 16)
- Slc22a3 (solute carrier family 22 (organic cation transporter), member 3)
- Slc45a4 (solute carrier family 45, member 4)

Gene list: GOMF_SPERMIDINE_TRANSMEMBRANE_TRANSPORTER_ACTIVITY
spermidine transmembrane transporter activity
Exact source: GO:0015606
